COL19A1
Homo sapiens, miEAA, miRTarBase mature

microRNAs (29):
hsa-miR-660-3p, hsa-miR-126-5p, hsa-miR-141-5p, hsa-miR-544a, hsa-miR-4279, hsa-miR-3689b-5p, hsa-miR-20a-3p, hsa-miR-513c-5p, hsa-miR-223-5p, hsa-miR-496, hsa-miR-330-3p, hsa-miR-6881-3p, hsa-miR-3689e, hsa-miR-581, hsa-miR-5193, hsa-miR-5571-5p, hsa-miR-3182, hsa-miR-514b-5p, hsa-miR-4795-3p, hsa-miR-3689a-5p, hsa-miR-6515-3p, hsa-miR-3161, hsa-miR-199a-5p, hsa-miR-199b-5p, hsa-miR-676-5p,
hsa-miR-877-3p, hsa-miR-8070, hsa-miR-3689f, hsa-miR-578
